Organism: Canis lupus familiaris
Source: Gene Ontology annotations
Aspect: molecular function
Evidence codes: IBA biological aspect of ancestor; IEA electronic annotation

Genes annotated directly (3):
- BNIP3 (BCL2 interacting protein 3): enables, IEA
- RETREG2 (reticulophagy regulator family member 2): enables, IBA; IEA
- RETREG3 (reticulophagy regulator family member 3): enables, IEA

GO term: endoplasmic reticulum-autophagosome adaptor activity
The binding activity of a molecule that brings together an ER membrane and an autophagosome membrane during reticulophagy.
Identifier: GO:0140506
Synonyms: autophagosome-endoplasmic reticulum anchor; autophagosome-ER anchor; ER- autophagosome anchor
Parent terms: is a autophagosome-membrane adaptor activity; is a endoplasmic reticulum-organelle membrane tether activity
